vitamin K deficiency bleeding
Homo sapiens, Alliance of Genome Resources disease annotations

A nutritional deficiency disease that is characterized by easy bleeding due to an inability to form blood clots caused by vitamin K deficiency, occurs most commonly in newborns, and has material basis in deficiency of vitamin K secondary to liver prematurity, lack of vitamin K in a breastmilk diet, largely sterile gut, malabsorption, diarrhea, chronic illness, menorrhagia, chronic kidney disease, and some medications.

Identifier: DOID:11249
Synonyms: deficiency of vitamin K; hemorrhagic disease of newborn; newborn hemorrhagic disease; newborn hemorrhagic diseases; vitamin K deficiencies; vitamin K deficiency
Parent terms: is a hemorrhagic disease; is a Infant, Newborn, Diseases; is a Infant Nutrition Disorders; is a Avitaminosis
Evidence codes: IAGP association of genotype and phenotype; IDA direct assay

Associated genes (1):
- BGLAP (bone gamma-carboxyglutamate protein): implicated, IDA PMID:16869104

Shown not to apply (1):
- GGCX (gamma-glutamyl carboxylase): not implicated, IAGP PMID:11154138
